# MP_INCREASED_LUNG_APOPTOSIS

Organism: Mus musculus
Source: MSigDB 2026.2.Mm, Mammalian Phenotype Ontology

acceleration in the timing or in the number of cells of the lung undergoing programmed cell death

Members (9):
Il13ra2, S100a1, Id1, Fstl1, Tmem219, Pald1, Stk40, Fen1, Psen2

Exact source: MP:0030002
